Klebsiella Fimbrial subunit type 3 (Klebsiella mrkA)
Therapeutic Target Database, preclinical target

Gene: Klebsiella mrkA

Drugs by highest clinical status
Preclinical: KP3
